# EXOG

Organism: Homo sapiens
Source: Harmonizome dataset Pathway Commons Protein-Protein Interactions
Set type: interacting protein
Association: protein-protein associations from low-throughput or high-throughput protein-protein interaction data
Measurement: association by data aggregation

endo/exonuclease (5'-3'), endonuclease G-like. This gene encodes an endo/exonuclease with 5'-3' exonuclease activity. The encoded enzyme catalyzes the hydrolysis of ester linkages at the 5' end of a nucleic acid chain. This enzyme is localized to the mitochondria and may play a role in programmed cell death. Alternatively spliced transcript variants have been described. A pseudogene exists on chromosome 18. [provided by RefSeq, Feb 2009] (NCBI Entrez Gene Database, 9941)

Genes (2):
- NRF1 (nuclear respiratory factor 1)
- UBC (ubiquitin C)

Link: http://www.ncbi.nlm.nih.gov/gene/9941
